Gene list: REACTOME_ACETYLCHOLINE_REGULATES_INSULIN_SECRETION
Species: Mus musculus
Database: MSigDB 2026.2.Mm, Reactome pathways
Description: Acetylcholine regulates insulin secretion
Exact source: R-MMU-399997

Members (7):
Gna11, Gna14, Gnaq, Marcks, Plcb1, Plcb2, Plcb3
